Organism: Homo sapiens
Source: ChEA3 tissue library, ovary
Content: genes co-expressed with the factor in samples of this tissue

Co-expressed genes (300):
ZNRF3, TNS1, PALD1, IGSF9, GPR173, ZNF335, TNK2, CUL7, PRPF40B, IQCN, RP11-49K24.9, NISCH, TNS2, MUC6, BCORL1, SYNGAP1, OBSCN, ZBED8, SCAP, PPP1R37, LTBP3, RYR1, MN1, PLXNB1, CROCC,
ARVCF, TIMM29, RBM10, TMEM94, PCNX3, CIAO3, ZNF775, PHLDB1, WASH6P, GRIK5, RABEP2, RREB1, SGSH, METTL13, FOXO3B, SIN3B, FBXO46, TMEM119, MEGF6, SETD1B, SLC49A3, MXRA8, HGH1, UCKL1, DTX2P1,
PSTPIP1, SH2B1, SLC27A1, BRF1, BOC, ATP13A1, RAI1, GIGYF1, SGSM3, ERICH1, DNHD1, SPG7, HAPLN3, LASP1NB, C1QTNF5, TSNARE1, LRRC24, DMPK, DOCK8-AS1, MAFK, MOCS3, ARHGAP33, ELN, TBCD, IFT140,
AHDC1, PKD1P5, CUL9, LEMD2, CICP14, CDH22, SPTBN2, WDR81, RD3, CNP, B4GALNT4, GNB5, ADGRA2, MAGED4, SNX21, HYAL2, HDAC5, ADRB3, SPTBN4, CHST12, TRAPPC12, SLC35G6, PLA2G7, AP000347.2, WHRN,
PYCARD, ANKRD13D, ZFYVE21, ANO9, CSPG4P10, EMILIN1, SPATA31A7, PDZRN3, CTB-1I21.2, MYO15B, PACS2, EFCC1, IGSF9B, LLGL1, CASTOR2, HHIPL1, EHMT2, PANK4, TLN2, CANT1, NKPD1, IGSF8, CFAP410, NPIPB4, TPPP,
CTD-2545M3.6, SEPTIN4, PGGHG, FBLN2, SBK1, SEMA4C, TBC1D22A, KLHL26, MTCL2, RPL18AP2, ANAPC2, ANGEL1, BTBD2, OGFOD3, ENGASE, UBA7, CASKIN2, ING5, HRNR, ZNF710, ADAMTS10, ZBTB45, ATG2A, GARIN5B, ZSCAN25,
INTS5, PTCD1, MARK4, HSPA1B, VWF, MEF2D, PKN1, DGKQ, PTOV1, MC2R, GAS1, NUMA1, CCDC88C, HAUS5, ACAP1, VPS51, FNTB, ARHGEF17, LAMB2, CCDC154, LZTR1, FCGR2A, RRP7BP, WDR13, ABHD17AP3,
MIB2, CDH8, WDR4, CTBP1, CARD11, UBTF, EFEMP2, ABCA2, MS4A2, BCAM, TOP3B, TMEM8B, DHX30, PTPRS, GTPBP1, ZC3H4, AC003006.7, PPFIBP2, DAB2IP, AARS2, TRIL, KSR2, RP11-872D17.8, NEURL4, KDM4B,
RTEL1-TNFRSF6B, CD40LG, TAS1R3, CTD-2192J16.24, EHMT1, DENND2B, EPHA1, RP11-677O4.4, ZDHHC8, IRF2BPL, TSC2, C19orf47, PLXNB2, RP11-549A6.1, AC127070.1, ZNF618, EPN2, MYO9B, PLXND1, BEST1, MZF1, PODNL1, LRP1, PPP1R9B, GTF3C1,
RNF31, SOX10, NLRC5, TMEM39B, KMT2B, ACAP3, DGKA, PRKD2, KANSL1, CENPUP2, PTPN23, TBC1D16, RECQL5, IGHVII-62-1, ATRIP, MAMLD1, ZFTRAF1, SBF1, LPO, MAU2, FZR1, MYL10, PKD1P1, PDGFRB, PDZD4,
SOX12, ISYNA1, TNFRSF1B, ZSWIM4, MAP1S, ADCY10P1, SRCAP, HDAC6, SRCIN1, TMED1, PKNOX2, SLC5A5, MED16, PDLIM2, CCR8, RARA, MGAT3, FOXK1, PRR29, WNK2, YJU2B, VWA1, UTP3, ZFHX3, TENM4,
SART1, USE1, NFIX, COL16A1, MDGA1, PPP2R3B, NCOR2, AMDHD2, RBM47, DUOX1, ASS1P1, PARP10, SLC22A8, SBNO2, MXD4, ZBED1, TNFRSF25, HCFC1, VASH1, SH3TC1, LRP5, SCNN1D, KREMEN1, RP11-380I10.3, BEND3P2

Transcription factor: NFATC4 (nuclear factor of activated T cells 4)
